Organism: Gallus gallus
Source: Gene Ontology annotations
Aspect: cellular component
Evidence codes: IBA biological aspect of ancestor; IEA electronic annotation

Genes annotated directly (2):
- NPHP4 (nephrocystin 4): located in, IEA
- SPATA7 (spermatogenesis associated 7): is active in, IBA | located in, IEA

GO term: photoreceptor distal connecting cilium
The distal region of the photoreceptor connecting cilium is structurally unique to the photoreceptor and is maintained by retina-specific protein, SPATA7, and its interacting partners RPGR and RPGRIP1. It is essential for photoreceptor sensory cilium stability.
Identifier: GO:0120206
Parent terms: is a cellular anatomical structure; part of photoreceptor connecting cilium
